GO term: regulation of modification of synapse structure, modulating synaptic transmission
Species: Homo sapiens
Database: Gene Ontology annotations
Description: Any process that regulates the modification of synaptic structure and as a result regulates synaptic transmission.
Identifier: GO:0098987
Parent terms: is a modulation of chemical synaptic transmission; is a regulation of modification of synaptic structure
Aspect: biological process
Evidence codes: IEA electronic annotation

Genes annotated directly (2):
- KIF5B (kinesin family member 5B): involved in, IEA
- ZDHHC17 (zDHHC palmitoyltransferase 17): involved in, IEA
